# positive regulation of behavioral fear response

Organism: Gallus gallus
Source: Gene Ontology annotations
Aspect: biological process
Evidence codes: IBA biological aspect of ancestor; IEA electronic annotation

Any process that activates or increases the frequency, rate or extent of behavioral fear response.

Genes annotated directly (2):
- DRD2 (dopamine receptor D2): involved in, IEA
- GRP (gastrin releasing peptide): involved in, IBA; IEA

Identifier: GO:2000987
Synonyms: positive regulation of behavioural fear response
Parent terms: is a positive regulation of defense response; is a positive regulation of behavior; is a positive regulation of fear response; is a regulation of behavioral fear response
Regulates: positively regulates behavioral fear response
